oxidized purine nucleobase lesion DNA N-glycosylase activity
Escherichia coli K-12, Gene Ontology annotations

Catalysis of the removal of oxidized purine bases by cleaving the N-C1' glycosidic bond between the oxidized purine and the deoxyribose sugar. The reaction involves the formation of a covalent enzyme-substrate intermediate. Release of the enzyme and free base by a beta-elimination or a beta, gamma-elimination mechanism results in the cleavage of the DNA backbone 3' of the apurinic (AP) site.

Identifier: GO:0008534
Synonyms: oxidized purine base lesion DNA N-glycosylase activity
Parent terms: is a oxidized base lesion DNA N-glycosylase activity
Child terms with annotated genes: 8-oxo-7,8-dihydroguanine DNA N-glycosylase activity (2)
Aspect: molecular function
Evidence codes: IDA direct assay; IEA electronic annotation

Genes annotated directly (1):
- mutM (DNA-formamidopyrimidine glycosylase): enables, IDA PMID:1689309; IEA

Further genes annotated to more specific terms (1):
mutY
